Organism: Xenopus tropicalis
Source: Gene Ontology annotations
Aspect: biological process
Evidence codes: IBA biological aspect of ancestor; ISS sequence or structural similarity

Genes annotated directly (2):
- slc43a2 (solute carrier family 43 (amino acid system L transporter), member 2): acts upstream of or within, ISS
- slc3a2 (solute carrier family 3 (amino acid transporter heavy chain), member 2): involved in, IBA

GO term: phenylalanine transport
The directed movement of phenylalanine, 2-amino-3-phenylpropanoic acid, into, out of or within a cell, or between cells, by means of some agent such as a transporter or pore.
Identifier: GO:0015823
Parent terms: is a carboxylic acid transport; is a nitrogen compound transport
